MRPL34 (Homo sapiens): relations recorded in MSigDB transcription factor motif sets

MRPL34 has its expression controlled by ESRRA; STAT1.